Organism: Arabidopsis thaliana
Source: Gene Ontology annotations
Aspect: molecular function
Evidence codes: IEA electronic annotation

Genes annotated directly (2):
- MFP2 (multifunctional protein 2): enables, IEA
- AIM1 (Enoyl-CoA hydratase/isomerase family): enables, IEA

GO term: long-chain (3S)-3-hydroxyacyl-CoA dehydrogenase (NAD+) activity
Catalysis of the reaction: a long-chain (3S)-3-hydroxy fatty acyl-CoA + NAD+ = a long-chain 3-oxo-fatty acyl-CoA + H+ + NADH. A long-chain fatty acid has an aliphatic tail containing 13 to 22 carbons.
Identifier: GO:0016509
Parent terms: is a (3S)-3-hydroxyacyl-CoA dehydrogenase (NAD+) activity
